positive regulation of innate immune response
Canis lupus familiaris, Gene Ontology annotations

Any process that activates or increases the frequency, rate or extent of the innate immune response, the organism's first line of defense against infection.

Identifier: GO:0045089
Synonyms: up regulation of innate immune response; up-regulation of innate immune response; upregulation of innate immune response
Parent terms: is a positive regulation of response to biotic stimulus; is a positive regulation of defense response; is a positive regulation of response to external stimulus; is a regulation of innate immune response; is a positive regulation of immune response
Regulates: positively regulates innate immune response
Child terms with annotated genes: activation of innate immune response (86); positive regulation of natural killer cell mediated immunity (19); positive regulation of complement activation, alternative pathway (1); positive regulation of respiratory burst involved in inflammatory response (1); positive regulation of response to type II interferon (3); positive regulation of type I interferon-mediated signaling pathway (10); positive regulation of pattern recognition receptor signaling pathway (54); positive regulation of antifungal innate immune response (2)
Aspect: biological process
Evidence codes: IBA biological aspect of ancestor; IEA electronic annotation

Genes annotated directly (2):
- AKIRIN2 (akirin 2): involved in, IBA; IEA
- PLSCR1 (phospholipid scramblase 1): involved in, IBA; IEA

Genes annotated directly: involved in, IEA (18):
- HMGB2 (high mobility group box 2)
- FADD (Fas associated via death domain)
- IRF3 (interferon regulatory factor 3)
- HAVCR2 (hepatitis A virus cellular receptor 2)
- POLR3F (RNA polymerase III subunit F)
- RALB (RAS like proto-oncogene B)
- POLR3C (RNA polymerase III subunit C)
- POLR3D (RNA polymerase III subunit D)
- POLR3B (RNA polymerase III subunit B)
- TLR8 (toll like receptor 8)
- TRIM56 (tripartite motif containing 56)
- RIOK3 (RIO kinase 3)
- ZDHHC4 (zinc finger DHHC-type palmitoyltransferase 4)
- FPR2 (formyl peptide receptor 2)
- EREG (epiregulin)
- IFI35 (interferon induced protein 35)
- MIF (macrophage migration inhibitory factor)
- CPT1A (carnitine palmitoyltransferase 1A)

Further genes annotated to more specific terms (149):
CARD8, MNDA, IL21, PLCG2, KAT2A, LY96, MAPKAPK2, MARK4, PUM2, ADCY7, LOC119866326, TLR1, TLR3, TLR7, NFKBIA, RASGRP1, ZNFX1, RTN4, TXK, TLR5, OAS1, LRCH4, LTF, TICAM1, BCL10,
MAVS, TRIL, IKBKE, WNT5A, IL12A, DHX35, ZDHHC3, LATS2, CRTAM, DHX58, UBE2K, PYCARD, TLR4, KLRD1, A0A8I3PNS2, LATS1, LOC100683252, PPP2CA, TRIM41, TAB1, SYK, PRKD1, SLC46A2, TRIM6, SPI1,
TIFA, NLRP1, NOD1, ZBP1, NOD2, ZDHHC9, IRAK1, MSR1, PARP9, MFHAS1, RNF39, TRIM3, ZCCHC3, AP3B1, BTK, OAS3, PHB1, RSAD2, CADM1, NLRP6, LBP, PTPN22, NECTIN2, CD226, RELA,
MYO1F, CFP, RNF135, NR1H4, TLR2, RIPK2, ECSIT, TIRAP, CLPB, UNC93B1, NAGK, PRKCE, NLRC5, USP15, A0A8I3PXC6, PSPC1, IFIH1, TNIP2, S100A14, ZDHHC5, NLRP10, HERC5, CD14, EGFR, OR6A2,
TRIM10, KLRK1, TOMM70, FFAR2, F2RL1, MAPKAPK3, TLR9, LACC1, PIKFYVE, TRIM25, HMGB1, CHUK, NFKBIZ, SIN3A, TRIM62, XRCC6, IL12B, NCR3, NEK7, RNF144A, MYD88, TRAF3IP3, PIK3AP1, IRAK2, HSP90AA1,
XRCC5, IPO5, CD160, CD36, TICAM2, RAB11FIP2, USP50, ZNRF1, MARCHF5, RASGRP4, INAVA, RPS6KA3, WDFY1, ALPK1, TIFAB, CGAS, ANKRD17, PVR, RBM14, LRTM1, LAMP1, TBK1, DHX33, LRRC19
